# GW857175

Organism: Homo sapiens
Source: Probes & Drugs

Targets (7):
- TGFBR1 (transforming growth factor beta receptor 1): inhibitor; biochemical pActivity 6.95; cellular pActivity 7.32
- CSNK2A2 (casein kinase 2 alpha 2): inhibitor; biochemical pActivity 8.48
- PRKD3 (protein kinase D3): inhibitor; biochemical pActivity 7.45
- PRKD2 (protein kinase D2): inhibitor; biochemical pActivity 8.05
- CSNK2A1 (casein kinase 2 alpha 1): inhibitor; biochemical pActivity 8.39
- CSNK2A3 (casein kinase 2 alpha 3): inhibitor; biochemical pActivity 8.39
- ACVR1B (activin A receptor type 1B): inhibitor; biochemical pActivity 7.05
